Organism: Rattus norvegicus
Source: PathWhiz, Enrichment Map gene sets
Note: members projected from human orthologs

Genes (18):
Dld, Hagh, Dlat, Acot12, Pck1, Acat1, Glo1, Acss2, Pklr, Ldhd, Akr1b1, Aldh2, Grhpr, Acaca, Pc, Acyp1, Pdhb, Mdh1

Pathway: Pyruvate Metabolism
Identifier: PW000054
